Organism: Homo sapiens
Source: Harmonizome dataset Pathway Commons Protein-Protein Interactions
Set type: interacting protein
Association: protein-protein associations from low-throughput or high-throughput protein-protein interaction data
Measurement: association by data aggregation

Genes (2):
- PFKM (phosphofructokinase, muscle)
- UBC (ubiquitin C)

Gene set: ATP6V0A4
ATPase, H+ transporting, lysosomal V0 subunit a4. This gene encodes a component of vacuolar ATPase (V-ATPase), a multisubunit enzyme that mediates acidification of intracellular compartments of eukaryotic cells. V-ATPase dependent acidification is necessary for such intracellular processes as protein sorting, zymogen activation, receptor-mediated endocytosis, and synaptic vesicle proton gradient generation. V-ATPase is composed of a cytosolic V1 domain and a transmembrane V0 domain. The V1 domain consists of three A and three B subunits, two G subunits plus the C, D, E, F, and H subunits. The V1 domain contains the ATP catalytic site. The V0 domain consists of five different subunits: a, c, c', c'', and d. This gene is one of four genes in man and mouse that encode different isoforms of the a subunit. Alternatively spliced transcript variants encoding the same protein have been described. Mutations in this gene are associated with renal tubular acidosis associated with preserved hearing. [provided by RefSeq, Jul 2008] (NCBI Entrez Gene Database, 50617)
Link: http://www.ncbi.nlm.nih.gov/gene/50617
